adenoma
Homo sapiens, Rat Genome Database disease ontology annotations

A cell type benign neoplasm that is composed_of epithelial tissue in which tumor cells form glands or glandlike structures.

Identifier: DOID:657
Synonyms: acinar cell adenoma; acinic cell adenoma; adenomas; basal cell adenoma; Basal Cell Adenomas; Monomorphic Adenoma
Parent terms: is a cell type benign neoplasm; is a Glandular and Epithelial Neoplasms
Child terms with annotated genes: colorectal adenoma (28); hepatocellular adenoma (18); villous adenoma (1); colon adenoma (9); cystadenoma (11716); renal adenoma (1); pituitary adenoma (24); pleomorphic adenoma (1); bile duct adenoma (1); lung adenoma (2); oxyphilic adenoma (5); adrenal adenoma (7); adenomatoid tumor (1); parathyroid adenoma (2); Islet Cell Adenoma (13); Adenomatous Polyps (42); Hyperparathyroidism 2 (1); Mesothelioma (384); Fibroadenoma (7); Pancreatic Adenoma (13)
Further genes annotated only to more specific terms: 11821
Evidence codes: EXP inferred from experiment; IAGP association of genotype and phenotype; IDA direct assay; IEP expression pattern; ISO sequence orthology

Genes annotated directly (44):
- ABCG2 (ATP binding cassette subfamily G member 2 (JR blood group)): EXP from CTD PMID:21544799
- AIP (AHR interacting HSP90 co-chaperone): EXP from CTD PMID:22975028
- ALOX5 (arachidonate 5-lipoxygenase): EXP from CTD PMID:18927292
- AMACR (alpha-methylacyl-CoA racemase): EXP from CTD PMID:17684125
- APC (APC regulator of Wnt signaling pathway): EXP from CTD PMID:10383901; IAGP PMID:11677205
- ATP1A1 (ATPase Na+/K+ transporting subunit alpha 1): EXP from CTD PMID:23416519
- ATP2A3 (ATPase sarcoplasmic/endoplasmic reticulum Ca2+ transporting 3): EXP from CTD PMID:23913004
- ATP2B3 (ATPase plasma membrane Ca2+ transporting 3): EXP from CTD PMID:23416519
- BCL2 (BCL2 apoptosis regulator): EXP from CTD PMID:10223192
- BCL2L1 (BCL2 like 1): EXP from CTD PMID:10426811
- CACNA1D (calcium voltage-gated channel subunit alpha1 D): EXP from CTD PMID:23913001
- CTNNB1 (catenin beta 1): EXP from CTD PMID:10223192
- CYP1B1 (cytochrome P450 family 1 subfamily B member 1): EXP from CTD PMID:11376689
- EFEMP1 (EGF-like fibulin extracellular matrix protein 1): IEP PMID:24080855
- ESR2 (estrogen receptor 2): IEP PMID:11721176
- GJA1 (gap junction protein alpha 1): EXP from CTD PMID:16926031
- GJB1 (gap junction protein beta 1): EXP from CTD PMID:16926031
- IGF1 (insulin like growth factor 1): EXP from CTD PMID:1611713
- INS (insulin): ISO PMID:12917331
- KCNJ5 (potassium inwardly rectifying channel subfamily J member 5): EXP from CTD PMID:23913001
- KLF5 (KLF transcription factor 5): ISO PMID:14726538
- KRAS (KRas proto-oncogene, GTPase): EXP from CTD PMID:10545420
- MEN1 (menin 1): ISO PMID:12917331
- MIR144 (microRNA 144): EXP from CTD PMID:25926378
- MIR345 (microRNA 345): EXP from CTD PMID:25926378
- MIR425 (microRNA 425): EXP from CTD PMID:25926378
- MIR497 (microRNA 497): EXP from CTD PMID:25926378
- MIR502 (microRNA 502): ISO from CTD PMID:25926378
- MTRR (5-methyltetrahydrofolate-homocysteine methyltransferase reductase): EXP from CTD PMID:17389618
- MUC2 (mucin 2, oligomeric mucus/gel-forming): EXP from CTD PMID:12468628
- NCAM1 (neural cell adhesion molecule 1): IEP PMID:15100237
- NF1 (neurofibromin 1): EXP from CTD PMID:25119042
- PRL (prolactin): EXP from CTD PMID:12058109
- PTMA (prothymosin alpha): EXP from CTD PMID:10822126
- SELENOP (selenoprotein P): EXP from CTD PMID:18483336
- SLC19A1 (solute carrier family 19 member 1): EXP from CTD PMID:16963246
- SUZ12 (SUZ12 polycomb repressive complex 2 subunit): EXP from CTD PMID:25119042
- TCN2 (transcobalamin 2): EXP from CTD PMID:17389618
- TP53 (tumor protein p53): EXP from CTD PMID:21946351
- TP73 (tumor protein p73): IDA PMID:29945573
- TRPM7 (transient receptor potential cation channel subfamily M member 7): EXP from CTD PMID:17823441
- TSHR (thyroid stimulating hormone receptor): EXP from CTD PMID:8413627
- TXNRD1 (thioredoxin reductase 1): EXP from CTD PMID:18483336
- VHL (von Hippel-Lindau tumor suppressor): EXP from CTD PMID:16061637
